Organism: Homo sapiens
Source: Enrichr library BioPlex 2017
Set type: proteins that physically interact with the named protein or belong to its complex
Resource: http://bioplex.hms.harvard.edu/

Genes (10):
- EVL (Enah/Vasp-like)
- FHL2 (four and a half LIM domains 2)
- ARHGEF12 (Rho guanine nucleotide exchange factor 12)
- TRMT6 (tRNA methyltransferase 6 non-catalytic subunit)
- PBLD (phenazine biosynthesis like protein domain containing)
- RBFOX2 (RNA binding fox-1 homolog 2)
- CAMK2D (calcium/calmodulin dependent protein kinase II delta)
- SRP9 (signal recognition particle 9)
- ARHGEF11 (Rho guanine nucleotide exchange factor 11)
- EMILIN1 (elastin microfibril interfacer 1)

Set: TRMT61A
